# L-glutamine import across plasma membrane

Organism: Escherichia coli K-12
Source: Gene Ontology annotations
Aspect: biological process
Evidence codes: NAS non-traceable author statement

The directed movement of L-glutamine from outside of a cell, across the plasma membrane and into the cytosol.

Genes annotated directly (3):
- glnP (L-glutamine ABC transporter membrane subunit): involved in, NAS PMID:30239791
- glnH (L-glutamine ABC transporter periplasmic binding protein): involved in, NAS PMID:30239791
- glnQ (L-glutamine ABC transporter ATP binding subunit): involved in, NAS PMID:30239791

Complexes and other annotated entities (1):
- Glutamine ABC transporter complex: involved in, NAS PMID:30239791

Identifier: GO:1903803
Synonyms: L-glutamine import into cell; L-glutamine uptake
Parent terms: is a L-glutamine transport; is a amino acid import across plasma membrane; is a L-alpha-amino acid transmembrane transport
